Organism: Homo sapiens
Source: Harmonizome dataset GO Biological Process Annotations 2025
Set type: biological process
Association: gene-biological process associations from curated gene annotations
Measurement: association by literature curation

Genes (8):
BMP4, GATA6, APLNR, APELA, GPC3, APLN, MYOCD, MESP1

Gene list: coronary vasculature development
The process whose specific outcome is the progression of the blood vessels of the heart over time, from its formation to the mature structure. (Gene Ontology, GO_0060976)
Link: http://amigo.geneontology.org/amigo/term/GO:0060976
